Transcription factor: ZFP30 (ZFP30 zinc finger protein)
Species: Homo sapiens
Database: ChEA3 tissue library, all tissues
Content: genes co-expressed with the factor in samples of this tissue

Co-expressed genes (300):
ZNF781, CTD-2623N2.3, RP11-383G10.1, RP11-133L14.2, RP11-90O23.1, GS1-124K5.7, RP11-420A21.1, ASCL4, OVCH1, FGD6, HTR4, SNAPC5P1, ZNF37CP, RP11-700F16.2, OTUD7B, HERC2P7, RP11-252A24.8, RPL21P13, CLPSL2, CTC-360J11.4, RPL21P122, AC060834.2, CIPC, PSMD12, NKAP,
HTN3, FAM185BP, NDUFA5, KCNJ14, SUMO4, CFAP77, C19orf67, HPSE, TTLL13, POTEC, SUCLG2P4, ZNF425, OR7D2, RP13-228J13.6, SLC9D1, EIF1AD, LNP1, ZNF736, CTD-2006C1.10, USP9YP4, AC016582.2, RP11-578F21.3, SRD5A1, DPF3, RP11-749H20.3,
SLC22A16, NR1I3, SPATA2P1, NPIPA2, EEF1B2P3, FCRL5, SEL1L2, CEP78, ITGAD, RP11-453N18.1, RP11-286N22.8, TAFA4, CSTL1, TEX35, CTD-2186M15.1, ZNF37BP, CTXND1, RP11-176H8.1, MAPRE2, LY6G6F, PDCD6IPP2, PTPN14, RP11-397E7.1, RP11-690G19.4, RBM7,
NSA2, SULT1B1, MED23, HTRA4, GDF5-AS1, ASPA, IGHVII-23-1, EPS15P1, GABRR1, CLEC1B, GLIPR1L2, AGBL4, FAM111B, EEF1DP3, SPATA6L, EPPIN, RP11-680E19.1, ISM2, C15orf61, CPN2, RP5-1198O20.5, RP11-47I22.4, TMC2, EFCAB6, BCL2L15,
ANGEL2, ZNF554, PMCHL1, SCART1, CYP2U1, RP11-562I5.2, CROT, VBP1, RPL37, SMIM31, TXNDC12, FAM13A, ASB4, ULBP1, TIGD1, PTPRVP, POLR1G, ODAPH, ALG10, NUP133, ATP5MJ, TMEM182, ZNF224, HHAT, ATP11A,
ARMC8, AP002962.1, RP11-693N9.2, RP4-791K14.2, EYS, NANOGP1, WNK3, PIBF1, ANKRD36BP2, DIPK2B, ASB3, OTUD6A, CABP4, CTH, ZNF285, TOGARAM2, ST6GAL2, UVSSA, NOX5, MYLK3, RP11-153M7.3, AP000705.8, COL24A1, UTP25, FER,
SSX13P, IL12RB2, PFN1P2, DSPP, PDZD7, AL354822.1, LDHAL6CP, FBXO25, ZNF280D, DENND2C, RP11-507M3.1, FAM227A, BMS1P17, RP11-515E23.1, AL355480.3, TCTN1, L2HGDH, AFF3, ZNF793, ARHGEF10, OPHN1, RP13-726E6.2, USP9YP3, CCDC122, FOXL2NB,
SPATA31A7, INTU, KCNE4, AP4S1, FRK, C10orf67, LIPC, CATSPERG, SH2D6, CCDC169, RP11-15G8.1, AACS, ZC3H11D, STPG1, HCAR1, ZBTB8B, KCNV1, SLC9A4, ZNF19, PCDHA4, PPM1D, SIM1, HYPK, KCTD19, ZRANB3,
WBP2NL, EFHC1, ZSCAN30, AC019109.1, MIPOL1, ABC7-42404400C24.1, XKR9, TSLIG3C, AKR7L, CFAP221, RANBP17, SYAP1, SRSF12, RP11-638L3.4, TCF23, NPIPA3, WDR17, FBXO15, RPL29P23, UGGT2, CLN5, ACP6, APOL6, NXNL2, ADAMTS6,
ZNF969P, ZNF382, MCF2L2, DEFB108B, CTD-2554C21.2, GALNTL5, GLRA1, RP11-478C6.6, TNRC18P2, CFAP69, C16orf96, ZBTB8A, SHPRH, HTN1, TRAPPC3L, ORC4, EXOSC10, TPK1, CARINH, ATP9B, ATOH1, SETMAR, PRKN, RP11-307A17.2, ZNF470,
CYP46A1, ASTN1, IGFL4, XKR4, OLA1P3, OPA3, ATP10B, CA5A, DNAH2, ZNF716, RP5-1000K24.2, TMEM78, TMEM213, SLC16A4, YWHAQP5, GOLGA2P11, ARHGAP28, ZNF560, SLC4A1AP, FGF13, PRKAR2A, PCDH11Y, RILPL1, GFOD2, GLRA3,
PHACTR3, KRT8P24, SPATA31G1, KRTAP9-6, PDK3, NPFFR1, ATP6AP1L, AP006285.1, AP006285.2, C4orf36, AC110926.4, ZNF431, SAG, NDST4, HSPA8P11, TCAF2, C2orf92, RASA4CP, GK5, TMEM105, RP1-223H12.5, ZDHHC15, MGAT4C, NDUFB4P3, HERC2P5
